# cAMP-dependent protein kinase activity

Organism: Drosophila melanogaster
Source: Gene Ontology annotations
Aspect: molecular function
Evidence codes: IBA biological aspect of ancestor; IDA direct assay; IEA electronic annotation; IMP mutant phenotype; ISS sequence or structural similarity

cAMP-dependent catalysis of the reaction: ATP + a protein = ADP + a phosphoprotein.

Genes annotated directly (4):
- CG12069 (uncharacterized protein): enables, ISS; IBA
- Pka-C1 (Protein kinase, cAMP-dependent, catalytic subunit 1): enables, IMP (has input TFAM; occurs in mitochondrial matrix; part of negative regulation of mitochondrial DNA replication) PMID:25648146; IEA; ISS; IBA
- Pka-C3 (Protein kinase, cAMP-dependent, catalytic subunit 3): enables, IDA PMID:8601490; IBA
- Pka-C2 (Protein kinase, cAMP-dependent, catalytic subunit 2): enables, ISS; IBA

Identifier: GO:0004691
Synonyms: 3',5' cAMP-dependent protein kinase activity; 3',5'-cAMP-dependent protein kinase activity; adenosine 3',5'-cyclophosphate-dependent protein kinase activity; cAMP-dependent protein kinase, intrinsic catalyst activity; cyclic AMP-dependent protein kinase activity
Parent terms: is a cyclic nucleotide-dependent protein kinase activity
